GO term: nucleosome
Species: Canis lupus familiaris
Database: Gene Ontology annotations
Description: A complex comprised of DNA wound around a multisubunit core and associated proteins, which forms the primary packing unit of DNA into higher order structures.
Identifier: GO:0000786
Parent terms: is a protein-DNA complex; part of chromatin
Child terms with annotated genes: CENP-A containing nucleosome (2)
Aspect: cellular component
Evidence codes: IBA biological aspect of ancestor; IEA electronic annotation; ISS sequence or structural similarity

Genes annotated directly (1):
- TNP2 (transition protein 2): part of, IEA; IBA; ISS

Genes annotated directly: part of, IEA; IBA (40):
- A0A8I3NGE8
- A0A8I3NV88
- A0A8I3NWA6
- A0A8I3NZV6
- A0A8I3PLP3
- A0A8I3PS44
- A0A8I3PWM3
- A0A8I3PWQ3
- A0A8I3Q3X7
- A0A8I3S8M0
- H2AC1 (H2A clustered histone 1)
- H2AC13 (H2A clustered histone 13)
- H2AC14 (H2A clustered histone 14)
- H2AC15 (H2A clustered histone 15)
- H2AC16 (H2A clustered histone 16)
- H2AC19 (H2A clustered histone 19)
- H2AC21 (H2A clustered histone 21)
- H2AC25 (H2A clustered histone 25)
- H2AC4 (H2A clustered histone 4)
- H2AC6 (H2A clustered histone 6)
- H2AC9 (H2A clustered histone 9)
- H2AJ (H2A.J histone)
- H2AX (H2A.X variant histone)
- H2BC15 (H2B clustered histone 15)
- H2BC2 (H2B clustered histone 2)
- H2BC21 (H2B clustered histone 21)
- H2BC26 (H2B clustered histone 26)
- H2BC3 (H2B clustered histone 3)
- H2BK1 (H2B.K variant histone 1)
- H3C4 (H3 clustered histone 4)
- LOC119864260 (histone H2B type 2-E1-like)
- LOC119868496 (late histone H2B.L4-like)
- LOC119868799 (histone H2B type 2-E1-like)
- LOC119877881 (histone H3.1)
- LOC119877882 (histone H2B type 1-C/E/F/G/I)
- LOC611989 (histone H2B type 2-E1)
- LOC612779 (histone H3.3A-like)
- MACROH2A1 (macroH2A.1 histone)
- MACROH2A2 (macroH2A.2 histone)
- TNP1 (transition protein 1)

Genes annotated directly: part of, IEA (41):
- H2AZ1 (H2A.Z variant histone 1)
- SLF1 (SMC5-SMC6 complex localization factor 1)
- H1-1 (H1.1 linker histone, cluster member)
- A0A8I3NNQ0
- H2BL1 (H2B.L histone variant 1)
- HP1BP3 (heterochromatin protein 1 binding protein 3)
- A0A8I3PMJ3
- H1-10 (H1.10 linker histone)
- A0A8I3Q8U2
- H1-8 (H1.8 linker histone)
- SPHK2 (sphingosine kinase 2)
- A0A8I3PE27
- RUVBL1 (RuvB like AAA ATPase 1)
- A0A8I3NQQ8
- ING3 (inhibitor of growth family member 3)
- LOC119867697 (histone H4)
- H1-3 (H1.3 linker histone, cluster member)
- LOC102157138 (histone H2A.Z-like)
- EP400 (E1A binding protein p400)
- MORF4L2 (mortality factor 4 like 2)
- KAT6A (lysine acetyltransferase 6A)
- MRGBP (MRG domain binding protein)
- A0A8I3NEW3
- H2AZ2 (H2A.Z variant histone 2)
- RUVBL2 (RuvB like AAA ATPase 2)
- KAT6B (lysine acetyltransferase 6B)
- MBTD1 (mbt domain containing 1)
- H1-0 (H1.0 linker histone)
- MPHOSPH8 (M-phase phosphoprotein 8)
- BRD8 (bromodomain containing 8)
- A0A8I3PMM4
- H1-4 (H1.4 linker histone, cluster member)
- H1-2 (H1.2 linker histone, cluster member)
- CENPA (centromere protein A)
- A0A8I3NXI1
- DMAP1 (DNA methyltransferase 1 associated protein 1)
- VPS72 (vacuolar protein sorting 72 homolog)
- H1-6 (H1.6 linker histone, cluster member)
- H1-5 (H1.5 linker histone, cluster member)
- SHPRH (SNF2 histone linker PHD RING helicase)
- EPC2 (enhancer of polycomb homolog 2)
